GO term: glycerol channel activity
Species: Schizosaccharomyces pombe
Database: Gene Ontology annotations
Description: Enables the energy-independent facilitated diffusion of glycerol through a transmembrane aqueous pore or channel.
Identifier: GO:0015254
Parent terms: is a glycerol transmembrane transporter activity; is a channel activity
Aspect: molecular function
Evidence codes: IMP mutant phenotype

Shown not to apply (1):
- SPOM_SPAC977.17 (MIP superfamily protein): enables, IMP PMID:15031652
